Monocyte precursor, Peripheral blood, Acute Myeloid Leukemia
Homo sapiens, CellMarker 2.0

Papers: Multidimensional study of the heterogeneity of leukemia cells in t(8;21) acute myelogenous leukemia identifies the subtype with poor outcome. Proceedings of the National Academy of Sciences of the United States of America 2020 (PMID 32747558)
Tissue: Peripheral blood
Condition: Acute Myeloid Leukemia

Marker genes (5):
- CCL3 (C-C motif chemokine ligand 3): experiment (PMID 32747558)
- CST3 (cystatin C): experiment (PMID 32747558)
- LYZ (lysozyme): experiment (PMID 32747558)
- MS4A6A (membrane spanning 4-domains A6A): experiment (PMID 32747558)
- S100A9 (S100 calcium binding protein A9): experiment (PMID 32747558)
